Organism: Mus musculus
Source: Mouse Genome Informatics, Mammalian Phenotype annotations of single-gene genotypes

Genes whose perturbation gives this phenotype (2):
- Il4ra (interleukin 4 receptor, alpha): Il4ra<tm1Fbb>/Il4ra<tm1Fbb> PMID:18220315
- Riox2 (ribosomal oxygenase 2): Riox2<tm1Mtsun>/Riox2<tm1Mtsun> PMID:23748603

Further genes annotated to more specific terms (80):
1700016L21Rik Ace2 Atf2 Bpi Cav1 Ccl2 Ccr1 Cd19 Cd28 Cd44 Copg1 Cxcl16 Dhx58 Dusp1 Dusp22 Flt3 Foxp3 fpw Gimap5 Gnai2 Gpr183 Icos Ifngr1 Igtp Il10
Il10ra Il12a Il12b Il12rb1 Il18 Il18bp Il2 Il27ra Irak4 Irf1 Irgm1 Klra8 Lgals3bp Lta Lyn Map3k14 Mavs Mmp9 Mst1r Mta2 Muc5ac Nfil3 Nkg7 Nod2 Pcsk1
Pilrb1 Pip4k2c Pld4 Prf1 Ptpn6 Rab27a Ramp1 Rasal3 Rhbdd3 Samsn1 Sirt3 Snrnp40 Socs1 Socs2 Stat1 Stat4 Stx11 Tcra-J Ticam1 Tlr7 Tnf Tnfrsf10b Tnk2 Trp53 Trpm2
Usp18 Vav1 Zc3h12c Zg16 Zranb1

Phenotype: abnormal circulating interferon-gamma level
anomaly in the amount in the blood of the major interferon produced by mitogenically or antigenically stimulated lymphocytes that is involved in immunoregulation
Identifier: MP:0008551
Synonyms: abnormal circulating gamma-IFN level; abnormal circulating gamma-interferon level; abnormal circulating IFN-gamma level; abnormal circulating interferon type II level
Parent terms: is a abnormal circulating interferon level; is a abnormal interferon-gamma level
Child terms with annotated genes: increased circulating interferon-gamma level (51); decreased circulating interferon-gamma level (34)
